Organism: Homo sapiens
Source: Enrichr library Cancer Cell Line Encyclopedia
Set type: genes highly expressed in a cancer cell line relative to other lines
Resource: https://portals.broadinstitute.org/ccle/home

Genes (374):
MARCHF11, ABCB1, ABCB6, ABHD2, ACAP3, ADCY1, ADGRF2P, ADI1, ADRM1, AKAP14, AKR1C4, AKR7A3, AMBP, AMER3, ANAPC13, ANGPTL3, ANKS4B, ANO3, ANO9, ANXA13, APOBEC1, APOH, ARHGEF10L, ARX, ASCL1,
ASIC2, ATG4A, ATP2A3, B3GALT2, BAIAP3, BEST4, BHMT, BHMT2, BPIFA2, C1orf210, C2CD4A, C2orf15, C4BPA, C5, CABYR, CACNA1B, CACNA1D, CACNA1H, CACNG3, CALCA, CALCB, CALY, CAPN8, CAPN9, CBFA2T2,
CBLN2, CCDC91, CD99L2, CDH12, CDH7, CDHR3, CDK5R2, CDK5RAP1, CDK5RAP2, CELF3, CEP126, CFAP126, CGA, CHGA, CHGB, CHRD, CIB4, CIDEC, CIROZ, CLSTN3, CNKSR3, CNOT11, CNTN1, COPB2, CPLX1,
CPLX2, CRHBP, CRYBA2, CRYM, CYP4F11, CYP4F2, DACH2, DCDC1, DDC, DIP2C-AS1, DISP2, DLL1, DLL3, DLL4, DMPK, DNAI7, DNAJA2, DNASE1, DPP10, DRC1, DRC7, DRP2, DTX2P1-UPK3BP1-PMS2P11, ELAPOR1, ENAM,
ERLN, ETFRF1, F5, FAAH, FAM167A-AS1, FAM3B, FAM81B, FFAR2, FGB, FGF12, FGFR1OP2, FLJ33996, FLJ35390, FLJ38379, FMO5, FOXA2, FOXA3, FOXJ1, FUT1, FUT9, GABRA2, GABRB3, GABRG2, GALNT13, GALNT9,
GAS2, GBA3, GC, GIPR, GNA14, GOLT1A, GP2, GPBAR1, GPR3, GRAMD2A, GSR, GSTA1, GUSBP1, HCN3, HEPACAM2, HGD, HMGB3, HPD, HS3ST2, IAPP, IFT140, IGFBP5, IGSF10, IGSF22, IHH,
IL1RAPL2, INSM1, INTS13, ITPR2, ITPRID1, JAKMIP1, KATNIP, KCNE4, KCNF1, KCNG3, KCNH2, KCNH6, KCNH7, KCNJ11, KCNJ3, KCNJ6, KCNK3, KCNK9, KHDRBS2, KIAA0087, KIAA0232, KIF3B, KIF5C, KLB, KLHL42,
KLK1, KLK11, KLK12, KRAS, KRT40, KRTAP4-4, LAMC3, LARGE2, LFNG, LGSN, LHFPL4, LHX8, LINC00261, LINC00470, LINC00685, LINC02880, LMTK2, LOC100128288, LOC100128840, LOC100130894, LOC100134229, LOC100292680, LOC100422737, LOC100505828, LOC100506291,
LOC100506797, LOC100506827, LOC100507194, LOC100507218, LOC100652843, LOC145837, LOC283663, LOC284751, LOC285419, LOC389023, LOC400794, LOC440981, LRRC27, LZTS3, MAB21L4, MAFG, MAGEA10, MAP3K2, MAPRE3, MCF2L, MED21, MEGF9, MGAT4A, MIA2, MIAT,
MIB2, MIR9-1HG, MLIP, MMP26, MPZ, MRPS35, MRTFB, MUC13, NAXE, NDST4, NECAB2, NETO1, NEURL1, NKAIN2, NKX2-2, NMRAL2P, NPIPB15, NR0B1, NR0B2, NRXN1, NSF, NSG2, NTHL1, OR51E1, OR51E2,
OSGIN1, OTULINL, PAH, PCBP3, PCSK6, PDXDC1, PGD, PGM5, PLA2G10, PLA2G4C, PLCB1, PLPPR1, PLSCR2, PNPLA7, POU2AF3, POU4F2, POU6F2, PPFIA2, PPFIBP1, PROC, PROX1, PRSS1, PRSS3P2, PRSS53, PTPRN,
PTPRN2, RAB3B, RABEP2, RANBP2, RAPGEF4, RBFOX1, RBM11, RDH12, RET, RFX6, RGS12, RHBDL1, RIIAD1, RIMBP2, RIMKLA, RNF103, RNF186, RPH3AL, RPRML, RUNDC3A, S100Z, SACK1E, SAP25, SCAMP5, SCG3,
SCGN, SCN2A, SCN3A, SCNN1B, SERPINA1, SERPINA10, SGSM1, SI, SIX2, SLC29A4, SLC35D3, SLC38A11, SLC38A3, SLC39A5, SLC4A11, SLC5A11, SLC6A6, SLC7A14, SLCO1A2, SLCO1B1, SLCO2B1, SNAP25, SPINK4, SPPL2B, SPX,
SRRM4, ST18, ST8SIA3, STK32C, STK38L, STX1A, SVOP, SYT13, SYT4, TAAR1, TAMALIN, TBX10, TEC, TEKT2, TFCP2L1, TGFB3, THPO, TINAG, TM2D3, TM4SF4, TM4SF5, TM7SF3, TMED6, TMEM61, TMEM92,
TNFRSF18, TNFRSF25, TPTE, TRDN, TREML3P, TRIM68, TSPAN7, TXK, UGDH, UGT1A6, UNC79, UNC80, UNKL, USH1C, UVSSA, VGF, VIL1, VWA5A, WDR24, XG, XK, ZBTB7C, ZC3HAV1L, ZNF710

Gene set: BEN LUNG
